Organism: Caenorhabditis elegans
Source: Alliance of Genome Resources disease annotations
Evidence codes: IEA electronic annotation

Associated genes (2):
- daf-12 (Nuclear hormone receptor HR3;Nuclear hormone receptor family member daf-12): implicated via orthology, IEA based on VDR (Hsa)
- nhr-48 (Nuclear hormone receptor family member nhr-48;Nuclear receptor domain-containing protein): implicated via orthology, IEA based on VDR (Hsa)

Further genes annotated to more specific terms (52):
evl-18, hst-1, ced-2, mdt-15, cyd-1, prdh-1, K11H3.3, tbce-1, pash-1, osm-9, ocr-1, mpk-1, prkl-1, wht-8, Y37B11A.3, tbx-9, dsh-2, ocr-4, dsh-1, pinn-1, ess-2, plx-1, cdc-73, ocr-2, pifk-1A,
ced-5, trpp-10, dcr-1, daf-4, trm-2A, elt-1, mig-5, nhr-8, mls-1, trxr-2, jac-1, mrpl-15, ocr-3, alh-1, egl-17, alh-2, hira-1, wht-2, klo-1, wht-3, mrpl-40, hrg-9, klo-2, snap-29, ufd-1,
wht-6, mys-4

Disease: parathyroid gland disease
An endocrine system disease that is located in the parathyroid gland.
Identifier: DOID:11201
Synonyms: disease of parathyroid glands; Parathyroid Disease; parathyroid diseases; Parathyroid Disorder; parathyroid disorders
Parent terms: is a endocrine system disease
Child terms with annotated genes: hypoparathyroidism (37); hyperparathyroidism (17); Parathyroid Neoplasms (1)
